# regulation of glucocorticoid metabolic process

Organism: Mus musculus
Source: Gene Ontology annotations
Aspect: biological process
Evidence codes: IEA electronic annotation; ISO sequence orthology; ISS sequence or structural similarity

Any process that modulates the frequency, rate or extent of the chemical reactions and pathways involving glucocorticoids.

Genes annotated directly (2):
- Stub1 (STIP1 homology and U-Box containing protein 1): involved in, IEA; ISO; ISS PMID:10330192
- Gal (galanin and GMAP prepropeptide): involved in, ISO

Further genes annotated to more specific terms (12):
- Bmp5 (bone morphogenetic protein 5)
- Atp1a1 (ATPase, Na+/K+ transporting, alpha 1 polypeptide)
- H6pd (hexose-6-phosphate dehydrogenase (glucose 1-dehydrogenase))
- Wnt4 (WNT family member 4)
- Bmp2 (bone morphogenetic protein 2)
- Mc2r (melanocortin 2 receptor)
- Nr3c1 (nuclear receptor subfamily 3, group C, member 1)
- Pomc (pro-opiomelanocortin-alpha)
- Dgkq (diacylglycerol kinase, theta)
- Dkk3 (dickkopf WNT signaling pathway inhibitor 3)
- Nr5a2 (nuclear receptor subfamily 5, group A, member 2)
- Rest (RE1-silencing transcription factor)

Identifier: GO:0031943
Synonyms: regulation of glucocorticoid metabolism
Parent terms: is a regulation of steroid metabolic process; is a regulation of hormone metabolic process
Regulates: regulates glucocorticoid metabolic process
Child terms with annotated genes: regulation of glucocorticoid biosynthetic process (12)
